GO term: hypothalamus development
Species: Danio rerio
Database: Gene Ontology annotations
Description: The progression of the hypothalamus region of the forebrain, from its initial formation to its mature state.
Identifier: GO:0021854
Parent terms: is a animal gross anatomical part developmental process; part of diencephalon development; part of limbic system development
Child terms with annotated genes: hypothalamus cell migration (2); hypothalamus cell differentiation (7)
Aspect: biological process
Evidence codes: IMP mutant phenotype

Genes annotated directly (10):
- fezf2 (FEZ family zinc finger 2): acts upstream of or within, IMP PMID:18003738
- fgf3 (fibroblast growth factor 3): acts upstream of or within positive effect, IMP PMID:31036752
- foxh1 (forkhead box H1): acts upstream of or within, IMP PMID:9007238
- gpr101 (G protein-coupled receptor 101): acts upstream of or within, IMP PMID:33248229
- lef1 (lymphoid enhancer binding factor 1): acts upstream of or within, IMP PMID:17050627
- nsfa (N-ethylmaleimide-sensitive factor a): acts upstream of or within, IMP PMID:19549326
- otpb (orthopedia homeobox b): acts upstream of or within, IMP PMID:18003738
- rax (retina and anterior neural fold homeobox): acts upstream of or within, IMP PMID:27317806
- sox14 (SRY-box transcription factor 14): acts upstream of or within, IMP PMID:18077674
- tdgf1 (teratocarcinoma-derived growth factor 1): acts upstream of or within, IMP PMID:11239427; IMP PMID:12070082

Further genes annotated to more specific terms (6):
arnt2 cars2 etv5b lgr4 ndnf sim1a
